# Hypertrichotic osteochondrodysplasia

Organism: Homo sapiens
Source: Enrichr library Rare Diseases AutoRIF Gene Lists
Set type: genes associated with a disease
Resource: https://amp.pharm.mssm.edu/geneshot/

Genes (14):
KCNJ8, KCNJ18, KCNJ5, CAV1, ABCC8, MYOZ2, TRIO, ABCC9, CACNA1C, USP53, FABP2, KY, KCNJ11, NODAL
